Disease: DiGeorge syndrome
Species: Mus musculus
Database: Alliance of Genome Resources disease annotations
Description: A syndrome that has material basis in a large deletion of the chromosome 22q11.2 region which includes the DGS gene needed for development of the thymus and related glands with subsequent lack of T-cell production.
Identifier: DOID:11198
Synonyms: 22q11.2 deletion syndrome; 22q11.2DS; autosomal dominant Opitz G Bbb syndrome; chromosome 22q11.2 deletion syndrome; DGS; DiGeorge's syndrome
Parent terms: is a autosomal dominant disease; is a 22q11 Deletion Syndrome
Evidence codes: IEA electronic annotation; TAS traceable author statement

Associated genes (26):
- Crkl (Crk like proto-oncogene, adaptor protein): implicated, TAS (Crkl<tm1Imo>) PMID:11242111
- Aldh1a2 (aldehyde dehydrogenase family 1, subfamily A2): implicated, TAS PMID:12563036
- Tbx1 (T-box 1): implicated, TAS (Tbx1<tm1.1Dsr>) PMID:15469978; TAS (Tbx1<tm2Bld>) PMID:15175244; TAS (Tbx1<tm1Dsr>) PMID:15469978; 11 more | implicated via orthology, IEA based on TBX1 (Hsa), tbx1 (Dre)
- Dicer1 (dicer 1, ribonuclease type III): implicated, TAS (Dicer1<tm1Bdh>) PMID:21098571
- Dvl1 (dishevelled segment polarity protein 1): implicated via orthology, IEA based on DVL1 (Hsa), DVL1P1 (Hsa)
- Chrd (chordin): implicated, TAS (Chrd<tm1Emdr>) PMID:12810603
- Ess2 (ess-2 splicing factor): implicated via orthology, IEA based on ess-2 (Cel)
- Ptcra (pre T cell antigen receptor alpha): implicated, TAS (pta) PMID:15548583
- b2b954Clo: implicated, TAS (b2b954Clo)
- b2b2696Clo: implicated, TAS (b2b2696Clo)
- Kat6a (K(lysine) acetyltransferase 6A): implicated, TAS (Kat6a<tm1Avo>) PMID:22921202
- Vegfa (vascular endothelial growth factor A): implicated, TAS (Vegfa<tm4Pec>) PMID:12539040; TAS (Vegfa<tm1Pec>) PMID:12539040
- Fgf8 (fibroblast growth factor 8): implicated, TAS PMID:14975726
- Hoxa3 (homeobox A3): implicated, TAS (Hoxa3<tm1Mrc>) PMID:1673020
- b2b1941Clo: implicated, TAS (b2b1941Clo)
- Arvcf (armadillo repeat gene deleted in velocardiofacial syndrome): implicated via orthology, IEA based on ARVCF (Hsa)
- Zfp366 (zinc finger protein 366): implicated, TAS (Zfp366<b2b2834Clo>)
- Mrpl40 (mitochondrial ribosomal protein L40): implicated via orthology, IEA based on mRpL40 (Dme)
- Slc25a1 (solute carrier family 25 (mitochondrial carrier, citrate transporter), member 1): implicated via orthology, IEA based on sea (Dme)
- Dock1 (dedicator of cytokinesis 1): implicated, TAS (Dock1<b2b3190Clo>)
- Mrpl15 (mitochondrial ribosomal protein L15): implicated via orthology, IEA based on mRpL15 (Dme)
- Tgfbr2 (transforming growth factor, beta receptor II): implicated, TAS (Tgfbr2<tm1Karl>) PMID:15741317
- Ufd1 (ubiquitin recognition factor in ER-associated degradation 1): implicated via orthology, IEA based on UFD1 (Hsa)
- Ndst1 (N-deacetylase/N-sulfotransferase (heparan glucosaminyl) 1): implicated, TAS (Ndst1<b2b2230Clo>)
- Plxnd1 (plexin D1): implicated, TAS (Plxnd1<b2b3150Clo>); TAS (Plxnd1<b2b1863Clo>)
- Foxn1 (forkhead box N1): implicated, TAS (Foxn1<nu>) PMID:596425
